Gene list: 17616640-TableS1 (part 2 of 2)
Species: Homo sapiens
Database: Harmonizome dataset GeneSigDB Published Gene Signatures
Study: PMID:17616640
Link: http://genesigdb.org/genesigdb/signaturedetail.jsp?signatureId=17616640-TableS1
Set type: PubMedID
Association: gene-PubMedID associations by PubMedID of publication reporting gene signature
Measurement: association by data aggregation

Genes, continued:
MRPL15, MRPL17, MRPL18, MRPL20, MRPL27, MRPL3, MRPL30, MRPL32, MRPL33, MRPL34, MRPL37, MRPL39, MRPL41, MRPL42, MRPL44, MRPL46, MRPL48, MRPL51, MRPL58, MRPL9, MRPS10, MRPS12, MRPS14, MRPS15, MRPS16,
MRPS18A, MRPS18B, MRPS2, MRPS24, MRPS26, MRPS27, MRPS30, MRPS31, MRPS33, MRPS34, MRPS35, MRPS5, MRPS6, MSH2, MSI2, MSL3, MSMO1, MSRB1, MST1, MSX1, MTA1, MTAP, MTARC1, MTARC2, MTCH2,
MTCL2, MTDH, MTERF2, MTERF3, MTF1, MTFMT, MTFR1, MTHFD1, MTHFD1L, MTHFD2, MTHFR, MTIF2, MTMR6, MTMR9, MTO1, MTPN, MTR, MTREX, MTSS2, MXD3, MYADM, MYADML, MYBBP1A, MYBL2, MYC,
MYCBP, MYCBP2, MYCT1, MYH10, MYH11, MYH3, MYL11, MYL12A, MYL12B, MYLIP, MYO1D, MYO5C, MYO6, MYOG, MYOM2, MYSM1, MZF1, MZT2B, N4BP2L2, NAA10, NAA25, NAA35, NAA38, NAA50, NAAA,
NACC2, NADK2, NADSYN1, NAE1, NAGA, NAGLU, NAGPA, NAMPT, NANOG, NAP1L1, NAPB, NAPRT, NARF, NARS2, NASP, NAV3, NBAS, NBL1, NBPF14, NBR1, NCAPG, NCAPG2, NCBP2, NCBP3, NCF2,
NCKAP1, NCOA4, NCOA7, NDC1, NDE1, NDRG1, NDRG2, NDST3, NDUFA1, NDUFA12, NDUFA2, NDUFA6, NDUFA8, NDUFAB1, NDUFAF6, NDUFB1, NDUFB10, NDUFB11, NDUFB2, NDUFB5, NDUFB6, NDUFB7, NDUFB8, NDUFB9, NDUFC1,
NDUFS1, NDUFS3, NDUFS4, NDUFS5, NDUFS6, NDUFV3, NECAB2, NECTIN3, NEDD4, NEIL2, NEK6, NELFA, NELFE, NEMF, NEMP1, NENF, NET1, NF1, NFE2, NFE2L2, NFE2L3, NFIB, NFIL3, NFKBIA, NFKBIZ,
NFXL1, NFYC, NGF, NGFR, NGLY1, NHERF1, NHP2, NHSL1, NHSL3, NIBAN1, NINJ1, NIP7, NIPA2, NIPSNAP2, NIPSNAP3A, NIPSNAP3B, NIT1, NIT2, NKAIN1, NKAP, NKIRAS1, NKIRAS2, NKTR, NLGN3, NLRP12,
NMB, NME2, NME4, NME7, NMRAL1, NOB1, NOC4L, NOD1, NOL10, NOL3, NOL7, NOMO1, NONO, NOP10, NOP14, NOP53, NOP58, NOP9, NOPCHAP1, NOS1AP, NOS2, NOSIP, NOTCH2, NOTCH2NLA, NPAS3,
NPDC1, NPL, NPY, NQO2, NR1D1, NR1D2, NR2C2, NR4A1, NR4A2, NRBF2, NRBP2, NREP, NRG4, NRIP1, NRM, NSA2, NSDHL, NSMCE2, NSMF, NSRP1, NSUN4, NSUN5, NSUN7, NT5C, NT5C2,
NT5C3A, NT5DC1, NT5DC2, NTAQ1, NTF3, NUB1, NUBP2, NUCKS1, NUCLEOLIN, NUDCD1, NUDCD2, NUDT1, NUDT12, NUDT16, NUDT2, NUDT21, NUDT22, NUDT5, NUDT7, NUDT8, NUFIP2, NUP107, NUP205, NUP214, NUP35,
NUP37, NUP42, NUP62, NUP85, NUP93, NUS1, NUSAP1, NUTF2, NVL, NXT2, OAF, OAT, OAZ1, OBP2B, OCIAD2, ODC1, OGA, OGG1, OIP5, OIT3, OPA3, OPCML, OPLAH, OPN3, OR8B8,
OR8D1, ORC3, ORMDL1, OSBPL10, OSBPL11, OSBPL1A, OSBPL5, OSBPL6, OSER1, OSTF1, OSTM1, OTUD6B, OXA1L, OXCT1, OXSR1, OXT, P2RX5, P2RY1, P3H3, P3H4, P4HB, PA2G4, PABPC3, PABPN1, PACSIN1,
PADI4, PAG1, PAIP1, PAIP2, PALM2AKAP2, PAN2, PANK3, PAQR4, PAQR6, PAQR8, PARD6A, PARG, PARK7, PARL, PARP1, PARP10, PARP2, PARP9, PARVA, PARVB, PAX9, PAXIP1, PAXX, PBLD, PBX2,
PBX4, PCBP4, PCCB, PCDH1, PCDH17, PCDH9, PCDHB12, PCDHB2, PCDHB5, PCED1B, PCF11, PCGF5, PCGF6, PCLAF, PCMT1, PCMTD1, PCNP, PCNX2, PCNX4, PCSK4, PCSK6, PCTP, PCYOX1L, PCYT2, PDCD10,
PDCD2L, PDCD4, PDCD5, PDCD6, PDCD7, PDCL, PDE4A, PDE6D, PDGFRL, PDHA1, PDHB, PDIA3, PDIA4, PDIA6, PDIK1L, PDK3, PDLIM2, PDS5A, PDXP, PDZD4, PDZD8, PEA15, PEBP1, PECR, PER3,
PEX19, PEX2, PEX7, PFDN1, PFDN4, PFDN5, PFDN6, PFKL, PFKM, PGAM1, PGAP6, PGBD1, PGC, PGGHG, PGK1, PGLYRP2, PGM1, PGM5, PGRMC1, PGS1, PHACTR1, PHAF1, PHF1, PHF2, PHF3,
PHGDH, PHIP, PHKA1, PHKB, PHKG2, PHOX2A, PHRF1, PI4KA, PI4KB, PIBF1, PICK1, PIDD1, PIGA, PIGL, PIGN, PIGO, PIGQ, PIGT, PIGY, PIK3AP1, PIK3C2A, PIK3C2B, PIKFYVE, PILRB, PIMREG,
PIN1, PIP5K1A, PIP5K1C, PITPNM1, PITX2, PITX3, PKIA, PKIG, PKMYT1, PKN2, PLA2G6, PLAA, PLAGL2, PLAU, PLCB4, PLCXD1, PLEC, PLEKHA2, PLEKHA6, PLEKHF1, PLEKHO2, PLOD2, PLPBP, PLPP1, PLPP5,
PLRG1, PLS1, PLS3, PLSCR1, PLSCR4, PLXDC2, PMAIP1, PMPCA, PMPCB, PNKP, PNMA1, PNMA2, PNMA3, PNPLA2, PNPLA7, PNPLA8, PNPO, PNPT1, PNRC2, POLD2, POLDIP2, POLDIP3, POLE2, POLE4, POLR1G,
POLR2E, POLR2F, POLR2I, POLR2L, POLR3F, POLR3H, POLR3K, POMGNT2, PON3, POP4, POP7, POR, PPA1, PPDPF, PPEF2, PPFIBP1, PPID, PPIG, PPIH, PPIL3, PPIL4, PPIP5K2, PPM1D, PPM1F, PPM1H,
PPM1J, PPP1CA, PPP1CC, PPP1R16A, PPP1R2, PPP1R26, PPP1R35, PPP1R3C, PPP2CA, PPP2R1B, PPP2R3C, PPP2R5B, PPP2R5E, PPP4R1, PPP5C, PPP6R2, PPT1, PRADC1, PRAF2, PRB4, PRDM11, PRDX1, PRDX2, PRDX3, PRDX4,
PRDX6, PRELID2, PRELID3B, PREP, PREPL, PREX1, PREX2, PRIM1, PRKACB, PRKAR2B, PRKCA, PRKG1, PRKRA, PRLHR, PRMT3, PRMT5, PRNP, PROM1, PROS1, PROSER2, PRPF18, PRPF31, PRPF38A, PRPF38B, PRPF6,
PRR11, PRR13, PRR14, PRR5L, PRRC1, PRRC2B, PRSS3, PSMA1, PSMA2, PSMA3, PSMA5, PSMA6, PSMA7, PSMB3, PSMB4, PSMB6, PSMB7, PSMC3IP, PSMC4, PSMC6, PSMD1, PSMD10, PSMD12, PSMD13, PSMD4,
PSMD7, PSMD8, PSME1, PSMG1, PSMG2, PTBP1, PTCH1, PTCHD1, PTDSS1, PTER, PTGER2, PTGES2, PTGFR, PTGS2, PTH2, PTHLH, PTK2, PTMA, PTMS, PTP4A1, PTPN12, PTPN2, PTPN22, PTPN3, PTPRF,
PTPRM, PTPRR, PTPRU, PTTG1IP, PTTG2, PUF60, PUM1, PURA, PUSL1, PVRIG, PWP1, PXDN, PXMP2, PYCARD, PYM1, PYY2, QKI, QPCTL, QSOX1, QSOX2, QTGAL, QTRT2, R3HDM1, R3HDM2, RAB10,
RAB11B, RAB1A, RAB1B, RAB20, RAB21, RAB24, RAB27B, RAB31, RAB33A, RAB33B, RAB34, RAB3IL1, RAB3IP, RAB40A, RAB40B, RAB4A, RAB4B, RAB6C, RAB9A, RABEP2, RABGAP1, RABL2A, RABL3, RAD21, RAD23B,
RAD50, RAD51C, RAD51D, RAE1, RAMAC, RAMP1, RAN, RANBP1, RANBP2, RANBP9, RAP1B, RAP1GAP2, RAP2C, RARS1, RASA1, RASA4, RASAL1, RASAL3, RASEF, RASGEF1B, RASGRP1, RASGRP2, RASL12, RASSF5, RASSF8,
RASSF9, RB1, RBBP6, RBBP7, RBBP8, RBFOX1, RBFOX2, RBL1, RBM12, RBM14, RBM15, RBM17, RBM22, RBM25, RBM26, RBM3, RBM33, RBM39, RBM45, RBM47, RBM5, RBMS2, RBMX2, RBP4, RBPMS,
RBSN, RBX1, RC3H2, RCBTB2, RCC1L, RCC2, RCHY1, RCOR1, RDH13, REC8, RECQL, RECQL5, RELB, RELCH, RELL1, RER1, REV3L, REXO2, REXO4, RFC4, RFLNB, RFT1, RFXANK, RGS1, RGS19,
RGS2, RGS5, RHAG, RHBDD3, RHBDF1, RHEB, RHEBL1, RHOD, RHOG, RHOT1, RHOT2, RHPN1, RIC8A, RICTOR, RIF1, RIGI, RILP, RIMKLB, RIN1, RINT1, RIOK2, RIT1, RITA1, RLIG1, RMDN1,
RMI1, RMI2, RMND5A, RNASEH1, RNASEH2B, RNF103, RNF11, RNF111, RNF114, RNF115, RNF123, RNF126, RNF130, RNF135, RNF139, RNF181, RNF19A, RNF20, RNF207, RNF208, RNF39, RNF4, RNF7, RNFT1, RNPC3,
RNPS1, ROBO3, ROCK2, ROGDI, RPA2, RPA3, RPAP3, RPE, RPGR, RPL14, RPL18, RPL19, RPL23, RPL24, RPL26, RPL27, RPL29, RPL30, RPL31, RPL32, RPL34, RPL36AL, RPL37, RPL37A, RPL38,
RPL39, RPL7, RPL8, RPN1, RPN2, RPP25, RPP38, RPS11, RPS14, RPS17, RPS18, RPS20, RPS23, RPS24, RPS25, RPS27, RPS27A, RPS27L, RPS28, RPS29, RPS3, RPS3A, RPS5, RPS6, RPS6KA1,
RPS6KA2, RPS6KA5, RPS7, RPUSD2, RPUSD3, RRAGC, RRBP1, RREB1, RRM2, RRM2B, RRP12, RRP15, RSPH3, RSRC2, RSRP1, RTF1, RTN4, RTN4IP1, RUFY1, RUFY2, RUNX2, RUNX3, RUSF1, RUVBL2, RWDD4,
RXRA, RXYLT1, RYBP, RYK, S100A11, S100A6, S100B, SAC3D1, SAE1, SALL2, SAMD13, SAMD9, SAMM50, SAMSN1, SAP18, SAP30, SAP30L, SAR1A, SAR1B, SARAF, SARDH, SART1, SART3, SAT1, SAV1,
SCAMP1, SCAMP4, SCAMP5, SCARF1, SCCPDH, SCD, SCFD1, SCML2, SCO1, SCO2, SCOC, SCP2, SCRIB, SCRN1, SCYL1, SDF2L1, SDF4, SDR39U1, SDR42E1, SEC11A, SEC11C, SEC14L1, SEC23B, SEC23IP, SEC24B,
SEC24C, SEC24D, SEC31B, SEC61A1, SEC61B, SEC61G, SEC63, SELENOP, SEM1, SEMA3C, SEMA4C, SEMA4G, SENP5, SENP7, SEPHS1, SEPHS2, SEPTIN2, SEPTIN6, SEPTIN7, SERAC1, SERBP1, SERF2, SERINC1, SERINC3, SERP1,
SERPINA5, SERPINB6, SERPINH1, SERTAD1, SESN2, SET, SETBP1, SETD1A, SETD2, SETD5, SF3A1, SF3A3, SF3B1, SF3B3, SF3B5, SFMBT2, SFPQ, SFSWAP, SFT2D1, SFT2D2, SFT2D3, SFTPA2, SFTPB, SFXN2, SFXN3,
SGIP1, SGK2, SGO2, SGSM2, SH2D2A, SH3BGRL, SH3BGRL3, SH3BP4, SH3BP5, SH3D19, SH3GL1, SH3GLB1, SH3RF1, SHFL, SHISA5, SHLD2, SHPK, SHQ1, SIAH1, SIK2, SIL1, SIPA1L3, SIRAL1, SIRT1, SIRT5,
SIVA1, SKA2, SLBP, SLC10A3, SLC12A2, SLC16A9, SLC18A1, SLC20A1, SLC22A4, SLC24A5, SLC25A17, SLC25A23, SLC25A26, SLC25A3, SLC25A33, SLC25A4, SLC25A46, SLC25A5, SLC25A6, SLC26A1, SLC26A6, SLC27A2, SLC27A3, SLC29A3, SLC29A4,
SLC2A1, SLC2A6, SLC30A2, SLC30A3, SLC30A7, SLC33A2, SLC35B2, SLC35B4, SLC35E1, SLC35E2B, SLC35E3, SLC35G6, SLC35H1, SLC37A3, SLC37A4, SLC39A14, SLC39A8, SLC40A1, SLC44A1, SLC45A1, SLC45A3, SLC4A1AP, SLC4A3, SLC4A7, SLC52A2,
SLC52A3, SLC5A2, SLC61A1, SLC6A14, SLC6A15, SLC71A3P, SLC7A3, SLC7A5, SLC7A6, SLC7A6OS, SLC7A8, SLC9A6, SLIRP, SLPI, SLURP1, SLX1B, SMAD2, SMAD6, SMARCA5, SMARCAL1, SMARCD3, SMC2, SMC3, SMC4, SMC6,
SMDT1, SMG8, SMIM12, SMIM14, SMIM19, SMIM20, SMIM7, SMPD4, SMS, SMTN, SMU1, SMUG1, SMYD2, SNAI1, SNAP23, SNAP29, SNCB, SNCG, SNF8, SNHG32, SNRNP200, SNRNP25, SNRNP27, SNRNP40, SNRNP70,
SNRPA, SNRPB2, SNRPD1, SNRPE, SNRPF, SNRPG, SNRPN, SNTB1, SNU13, SNX10, SNX11, SNX17, SNX2, SNX3, SNX4, SOBP, SOCS2, SOCS3, SOCS4, SOCS5, SOD1, SON, SORL1, SOX15, SOX17,
SOX18, SOX9, SP100, SP8, SPACA9, SPARC, SPART, SPATA13, SPATA2, SPC25, SPCS1, SPCS3, SPDYE1, SPECC1, SPHAR, SPHK1, SPIN1, SPINT2, SPOCK1, SPRED2, SPRY1, SPSB3, SPTBN1, SPTLC3, SQOR,
SQSTM1, SRC, SRD5A1, SREBF1, SREBF2, SRGAP3, SRGN, SRI, SRM, SRP14, SRP72, SRP9, SRPK1, SRRM1, SRRT, SRSF11, SRSF2, SRSF3, SRSF9, SS18L1, SSB, SSBP1, SSBP4, SSPN, SSRP1,
SSTR4, SSX3, ST3GAL3, ST6GALNAC2, STAMBP, STARD3NL, STARD4, STARD7, STARD9, STAT1, STAT2, STAU2, STC2, STIM2, STK17B, STK24, STK32C, STMN1, STMN3, STRA13, STRADB, STRAP, STRIP1, STS, STT3B,
STUB1, STX16, STX3, STX7, STX8, STXBP1, STXBP3, STXBP5, SUB1, SUCLA2, SUCLG2, SULF2, SULT1A3, SUMO2, SUPT3H, SURF4, SVIL, SVOP, SYAP1, SYDE1, SYF2, SYNE1, SYNGR1, SYNJ1, SYNJ2,
SYPL1, SYT3, SYT7, SYTL4, SZRD1, TAB1, TACC1, TADA1, TADA2B, TAF10, TAF12, TAF1B, TAF1D, TAF5, TAF6, TAF7, TAF9, TANC1, TANGO2, TAPT1, TARDBP, TASP1, TATDN1, TAX1BP1, TBC1D1,
TBC1D19, TBC1D22A, TBC1D31, TBC1D3F, TBCA, TBCE, TBP, TBXA2R, TC2N, TCEA1, TCEAL3, TCEAL4, TCEAL8, TCEAL9, TCERG1, TCF3, TCHP, TCP1, TDP1, TDP2, TDRD7, TEFM, TELO2, TENT4A, TEP1,
TEPSIN, TERF2, TESK1, TESK2, TEX2, TEX29, TEX55, TFAM, TFB1M, TFB2M, TFF2, TFPI, TFRC, TGDS, TGFB1, TGFBI, TGIF2, TGOLN2, THAP11, THAP4, THBD, THBS2, THBS4, THEM6, THNSL2,
THOC3, THOC7, THRA, THUMPD1, THUMPD3, TIAL1, TIGD5, TIMCC, TIMELESS, TIMM10, TIMM13, TIMM21, TIMM29, TIMM8A, TIMM8B, TIMP1, TIMP2, TIMP3, TIPARP, TIPE1, TIPRL, TJP2, TK1, TKT, TLE1,
TLE5, TLR9, TM2D2, TM2D3, TM9SF2, TM9SF3, TMBIM1, TMBIM6, TMC4, TMCC1, TMED5, TMED9, TMEM101, TMEM106B, TMEM109, TMEM121, TMEM123, TMEM126A, TMEM127, TMEM132B, TMEM134, TMEM141, TMEM145, TMEM14B, TMEM14C,
TMEM163, TMEM165, TMEM167A, TMEM169, TMEM171, TMEM183A, TMEM185A, TMEM186, TMEM203, TMEM209, TMEM219, TMEM229B, TMEM237, TMEM243, TMEM258, TMEM259, TMEM267, TMEM268, TMEM50B, TMEM60, TMEM62, TMEM63B, TMEM64, TMEM70, TMEM79,
TMEM86A, TMEM86B, TMEM87A, TMEM97, TMEM98, TMOD1, TMOD2, TMOD4, TMSB10, TMT1A, TMX1, TMX2, TMX3, TNFAIP1, TNFAIP2, TNFAIP3, TNFAIP8, TNFRSF14, TNFRSF17, TNFRSF18, TNFRSF1A, TNFRSF25, TNNI2, TNR, TNRC18,
TNS1, TNXB, TOB2, TOM1L1, TOMM20, TOMM34, TOP1, TOP2B, TOPBP1, TOPORS, TOR1A, TOR1AIP1, TOR4A, TOX, TP53BP1, TP53BP2, TP53RK, TP53TG3, TP73, TPBG, TPD52L2, TPGS2, TPM2, TPO, TPRG1L,
TPRKB, TPST1, TPT1, TPX2, TRA2B, TRADD, TRAF2, TRAF6, TRAFD1, TRAPPC10, TRAPPC11, TRAPPC6B, TRHDE, TRIB2, TRIB3, TRIM14, TRIM16, TRIM17, TRIM2, TRIM22, TRIM24, TRIM27, TRIM33, TRIM34, TRIM35,
TRIM40, TRIM66, TRIM7, TRIM8, TRIP11, TRIQK, TRMT112, TRMT5, TRNAU1AP, TRPT1, TRRAP, TRUB2, TSC22D1, TSEN15, TSFM, TSG101, TSHB, TSLIG3A, TSPAN10, TSPAN13, TSPAN14, TSPAN31, TSPAN6, TSPO, TSPOAP1,
TSPYL1, TSSK6, TST, TTBK1, TTC14, TTC27, TTC39B, TTC39C, TTC7A, TTC8, TTC9, TTL, TTYH2, TUB, TUBB3, TUBB6, TUBG1, TUBG2, TUFM, TULP1, TUSC2, TUT7, TWF1, TWNK, TWSG1,
TXN, TXNDC12, TXNDC15, TXNDC17, TXNDC5, TXNDC9, TXNIP, TXNL1, TXNL4A, TXNRD1, TXNRD2, TYMS, U2AF1L4, UAP1, UBA2, UBAC1, UBALD1, UBAP2, UBASH3B, UBE2B, UBE2C, UBE2E1, UBE2E2, UBE2F, UBE2J1,
UBE2L3, UBE2N, UBE2Q1, UBE2T, UBE2V2, UBE3A, UBIAD1, UBL3, UBL5, UBLCP1, UBQLN3, UBR4, UBTD2, UBXN10, UCHL5, UCKL1, UCN, UFSP2, UGDH, UGGT1, UGT2B7, UHRF1, UMODL1, UMPS, UPF2,
UPRT, UQCC1, UQCC2, UQCC5, UQCR10, UQCRB, UQCRC1, UQCRC2, UQCRFS1, UQCRQ, URB1-DT, UROC1, UROS, USF2, USP1, USP11, USP12, USP22, USP25, USP3, USP30, USP32, USP33, USP34, USP4,
USP48, USP53, USP7, USP8, USP9Y, USPL1, UTP11, UTP18, UTP25, UTP3, UTP6, UVSSA, UXT, VAMP1, VAMP3, VAMP4, VAMP5, VAMP7, VAMP8, VAPA, VAT1, VAT1L, VBP1, VCPKMT, VDAC1,
VDAC2, VDAC3, VEGFB, VEZF1, VILL, VIM, VIPR2, VIRMA, VMA12, VMP1, VN1R1, VNN1, VOPP1, VPS13B, VPS26B, VPS29, VPS33A, VPS45, VPS4B, VPS8, VRK1, VTA1, VTI1B, VWCE, WARS1,
WASF3, WASHC5, WASL, WBP1, WBP4, WDR12, WDR18, WDR3, WDR41, WDR43, WDR44, WDR59, WDR7, WDR77, WDR82, WEE1, WHR1, WHRN, WIPI2, WNT1, WNT2, WNT3, WNT3A, WNT6, WSB1,
WTAP, WWC1, WWP1, XBP1, XK, XKR8, XPC, XRCC6, XRN2, XTBD1, YAE1, YBX1, YBX3, YEATS4, YIPF4, YIPF5, YJU2B, YPEL1, YPEL5, YRDC, YTHDC1, YWHAH, YWHAZ, ZBED3, ZBED5,
ZBTB2, ZBTB20, ZBTB21, ZBTB34, ZBTB4, ZBTB45, ZC2HC1A, ZC3H10, ZC3H11A, ZC3H12C, ZC3H18, ZC3H7B, ZCCHC2, ZCCHC9, ZCRB1, ZDHHC12, ZDHHC14, ZDHHC16, ZDHHC2, ZDHHC21, ZEB1, ZEB2, ZFAND1, ZFAND2B, ZFAND5,
ZFAT, ZFP3, ZFP36L1, ZFP42, ZFP64, ZFP91, ZFYVE1, ZFYVE21, ZFYVE28, ZIM2, ZKSCAN4, ZMAT2, ZMYM1, ZMYM2, ZNF12, ZNF133, ZNF134, ZNF14, ZNF155, ZNF175, ZNF205, ZNF207, ZNF22, ZNF23, ZNF230,
ZNF235, ZNF268, ZNF273, ZNF277, ZNF281, ZNF292, ZNF30, ZNF302, ZNF337, ZNF34, ZNF35, ZNF362, ZNF366, ZNF37A, ZNF382, ZNF385B, ZNF408, ZNF410, ZNF443, ZNF446, ZNF462, ZNF469, ZNF473, ZNF513, ZNF521,
ZNF529, ZNF559, ZNF565, ZNF573, ZNF580, ZNF585A, ZNF593, ZNF595, ZNF606, ZNF607, ZNF608, ZNF616, ZNF622, ZNF627, ZNF649, ZNF658, ZNF668, ZNF671, ZNF684, ZNF770, ZNF771, ZNF773, ZNF786, ZNF787, ZNF79,
ZNF8, ZNF800, ZNF83, ZNF837, ZNF844, ZNF862, ZNF91, ZNF93, ZNFX1, ZNG1A, ZNHIT2, ZNRF2, ZPBP, ZPR1, ZRANB2, ZSCAN21, ZSCAN29, ZSCAN5A, ZSWIM3, ZSWIM5, ZSWIM6, ZYG11B
